microRNA set: CTC-428G20.3
Species: Homo sapiens
Database: miEAA, NPInter precursor

microRNAs (1):
- hsa-mir-191
